Organism: Mus musculus
Source: miEAA, miRPathDB GO Biological process mature

microRNAs (3):
- mmu-miR-125b-2-3p
- mmu-miR-142a-5p
- mmu-miR-2861

microRNA set: positive regulation of cell motility
